Organism: Macaca mulatta
Source: Gene Ontology annotations
Aspect: molecular function
Evidence codes: IEA electronic annotation

Genes annotated directly (1):
- SIDT2 (SID1 transmembrane family member 2): enables, IEA

Further genes annotated to more specific terms (1):
SIDT1

GO term: nucleic acid transmembrane transporter activity
Enables the transfer of nucleic acids from one side of a membrane to the other. Nucleic acids are single or double-stranded polynucleotides involved in the storage, transmission and transfer of genetic information.
Identifier: GO:0051032
Parent terms: is a nucleobase-containing compound transmembrane transporter activity; is a macromolecule transmembrane transporter activity
Child terms with annotated genes: RNA transmembrane transporter activity (2)
